Relations of Homo sapiens FLT3LG in curated interaction databases, through Pathway Commons

FLT3LG interacts with FLT3 (HPRD) [PMID 9651358]; KITLG (IntAct/BioGRID/HPRD) [PMID 9590652, 25241761]; KRTAP5-9 (IntAct/BioGRID) [PMID 32296183]; LAMP2 (IntAct) [PMID 32814053]; PFN2 (IntAct/HPRD) [PMID 16169070]; SH3GLB1 (IntAct) [PMID 32814053].